CHEK1 (checkpoint kinase 1)
Homo sapiens, KEA3, mentha library

Content: binding partners from mentha

Interacting proteins (119):
AATF, APP, ATM, ATR, ATRIP, BCL2L1, BCL2L14, BLM, BRCA1, BTG3, CBY1, CDC25A, CDC25B, CDC25C, CDC5L, CDK1, CDKN1A, CEP164, CHRNA9, CLSPN, COPS5, CSNK2A1, CSNK2B, CTSE, CUL1,
CUL4A, DDB1, DENND1A, DNAAF11, DNMT1, DTL, EIF4E2, ERCC6L, ERRFI1, FANCD2, FANCE, FEM1B, FUS, GIGYF1, HECW2, HLA-DRB5, HNRNPD, HSP90AA1, HSP90AB1, IL13RA2, JUN, KAT5, KCTD3, KIF13B, KSR1,
L3HYPDH, LATS2, LDLRAP1, LRFN1, MAPK1, MCPH1, MDM4, MED15, MEN1, MEPE, MSH2, MSH6, NAT9, NEK2, NEK9, NELL1, NFATC1, NFATC2, PCNA, PIGM, PKM, PLA2G10, POLA1, PPM1A, PPP1R15A,
PRKDC, PTBP1, PTBP3, RACGAP1, RAD23A, RAD51, RB1, RELA, RPA2, SETMAR, SFN, SH3PXD2A, SLX4, SMURF1, SNW1, SNX11, SQSTM1, SRGAP2, SRSF2, TARS1, TCEAL1, TIMELESS, TLK1, TNRC6B, TOPBP1,
TP53, TP53BP1, UBA1, UBA2, UBC, UBE2T, UNC5CL, USP7, VAV1, VCP, XIAP, XPO1, XRCC5, XRCC6, YWHAB, YWHAG, YWHAZ, ZBTB21, ZEB1
